Phenotype: Increased red cell osmotic resistance
Species: Homo sapiens
Database: Human Phenotype Ontology gene annotations
Identifier: HP:0005546
Parent terms: is a Abnormal erythrocyte physiology

Genes with this phenotype in their diseases (2):
- HBB (hemoglobin subunit beta): Hemoglobin E disease (ORPHA:2133, occasional)
- SLC4A4 (solute carrier family 4 member 4): autosomal recessive proximal renal tubular acidosis (OMIM:604278)
